Gene list: regulation of cell adhesion mediated by integrin
Species: Homo sapiens
Database: Harmonizome dataset GO Biological Process Annotations
Description: Any process that modulates the frequency, rate, or extent of cell adhesion mediated by integrin. (Gene Ontology, GO_0033628)
Link: http://amigo.geneontology.org/amigo/term/GO:0033628
Set type: biological process
Association: gene-biological process associations from curated gene annotations
Measurement: association by literature curation

Genes (37):
- ACER2 (alkaline ceramidase 2)
- ADA (adenosine deaminase)
- ADAM9 (ADAM metallopeptidase domain 9)
- CCL21 (C-C motif chemokine ligand 21)
- CCL5 (C-C motif chemokine ligand 5)
- CIB1 (calcium and integrin binding 1)
- CXCL13 (C-X-C motif chemokine ligand 13)
- CYP1B1 (cytochrome P450 family 1 subfamily B member 1)
- DPP4 (dipeptidyl peptidase 4)
- EFNA1 (ephrin A1)
- EPHA2 (EPH receptor A2)
- EPHA8 (EPH receptor A8)
- FERMT3 (FERM domain containing kindlin 3)
- FOXC2 (forkhead box C2)
- HRG (histidine rich glycoprotein)
- IFT74 (intraflagellar transport 74)
- ITGB1BP1 (integrin subunit beta 1 binding protein 1)
- LPXN (leupaxin)
- LYN (LYN proto-oncogene, Src family tyrosine kinase)
- MUC1 (mucin 1, cell surface associated)
- NCKAP1L (NCK associated protein 1 like)
- PDE3B (phosphodiesterase 3B)
- PIEZO1 (piezo type mechanosensitive ion channel component 1 (Er blood group))
- PIK3CG (phosphatidylinositol-4,5-bisphosphate 3-kinase catalytic subunit gamma)
- PLAU (plasminogen activator, urokinase)
- PODXL (podocalyxin like)
- PTK2 (protein tyrosine kinase 2)
- PTPN11 (protein tyrosine phosphatase non-receptor type 11)
- PTPN6 (protein tyrosine phosphatase non-receptor type 6)
- RAC3 (Rac family small GTPase 3)
- RET (ret proto-oncogene)
- SERPINE1 (serpin family E member 1)
- SFRP2 (secreted frizzled related protein 2)
- SNAI2 (snail family transcriptional repressor 2)
- SYK (spleen associated tyrosine kinase)
- TESC (tescalcin)
- TGFB2 (transforming growth factor beta 2)
